# PMC9538974-JCB 202111137 TableS3.xlsx-AD16 EX527 Up Genes GO BP-Unnamed 70

Organism: Homo sapiens
Source: Enrichr library Rummagene signatures
Set type: gene sets mined from supplementary tables of open-access papers
Resource: https://rummagene.com/

Labelled up (19):
ABL2, ARHGAP35, BCR, CAP1, CAPN2, CD47, CDH4, CSNK1G2, EPHA2, MCTP1, MET, NCK2, NRP2, SOCS5, STX3, THRB, TIPE3, TRIB3, ZBTB7A

Study: PMC9538974
